regulation of locomotion
Gallus gallus, Gene Ontology annotations

Any process that modulates the frequency, rate or extent of locomotion of a cell or organism.

Identifier: GO:0040012
Parent terms: is a regulation of biological process
Regulates: regulates locomotion
Child terms with annotated genes: negative regulation of locomotion (120); positive regulation of locomotion (294); regulation of chemotaxis (79); regulation of locomotion involved in locomotory behavior (1); regulation of cell motility (488)
Aspect: biological process
Further genes annotated only to more specific terms: 503
Evidence codes: IEA electronic annotation

Genes annotated directly: involved in, IEA (4):
LRRK2, HTR1D, FBXO7, CHRM4
